Organism: Homo sapiens
Source: Harmonizome dataset GO Biological Process Annotations 2023
Set type: biological process
Association: gene-biological process associations from curated gene annotations
Measurement: association by literature curation

Genes (11):
APOB, C3, HILPDA, IKBKE, LCP1, LRP1, NFKB1, PLA2G10, PLIN5, VSTM2A, ZC3H12A

Gene list: positive regulation of lipid localization
Link: http://amigo.geneontology.org/amigo/term/GO_1905954
